Organism: Homo sapiens
Source: MSigDB 2026.2.Hs, GO biological process

Members (17):
- RAPGEF2 (Rap guanine nucleotide exchange factor 2)
- ZEB2 (zinc finger E-box binding homeobox 2)
- ASIP (agouti signaling protein)
- PMEL (premelanosome protein)
- GIPC1 (GIPC PDZ domain containing family member 1)
- TYRP1 (tyrosinase related protein 1)
- MFSD12 (major facilitator superfamily domain containing 12)
- POMC (proopiomelanocortin)
- CTNS (cystinosin, lysosomal cystine transporter)
- APPL1 (adaptor protein, phosphotyrosine interacting with PH domain and leucine zipper 1)
- CDH3 (cadherin 3)
- MGRN1 (mahogunin ring finger 1)
- WNT5A (Wnt family member 5A)
- ATP7A (ATPase copper transporting alpha)
- OPN3 (opsin 3)
- RAB38 (RAB38, member RAS oncogene family)
- MC1R (melanocortin 1 receptor)

Gene set: GOBP_REGULATION_OF_SECONDARY_METABOLIC_PROCESS
regulation of secondary metabolic process
Exact source: GO:0043455
